KLF5 18264089 CHIPCHIP MESC MOUSE
Mus musculus (genes given as human orthologs), ChEA3, literature ChIP-seq library

Content: genes bound by the factor in one published ChIP-seq study

Putative targets (94):
PXN, SP1, KANK1, OTX2, LEFTY2, ZIC3, FOXJ2, ARL8B, DPYSL4, RABIF, AP1M1, DNMT3A, GJB1, STAB2, ATG5, HOXB13, DTNB, ATG4C, PPP1R12A, NRP2, RPS6KA1, SALL1, SOCS3, MKRN1, MSRA,
GATA2, ZMYM3, PAWR, TEX14, UBE2V1, DPPA3, DLGAP1, SOX18, HOXB4, ASCL1, KDM5B, JUNB, SNAI1, JARID2, SRSF3, SMARCAD1, SOX2, PGS1, SP7, GPR101, CNIH1, PLA2G1B, SIX4, GSC, KLF2,
ATOH1, SIX1, HOXC8, NANOG, RPN1, S1PR3, TMED10, KLF9, BMP4, PRDM1, DMRT1, CD83, RAD23B, FOXD3, TCEA2, MYCL, MFSD2A, PYCR2, DNAJC19, HOXB9, CSNK2A1, SNCG, LEFTY1, RYBP, CDKN1A,
NOTCH3, BMP7, KLF4, TRPM3, HOXB5, TPT1, RAD51C, TCF15, BHLHE40, PDGFRA, FOS, BNIP3, IL10, SLC2A3, CYLD, HOOK2, DENND2A, HOXC6, PHC1
